Epididymis (part 2 of 4)
Homo sapiens, Enrichr library Jensen TISSUES

Set type: genes or proteins expressed in a tissue or cell type
Resource: http://tissues.jensenlab.org/

Genes, continued:
WRNIP1 SPOP TJAP1 LST1 EIF3J TSC2 ATP6V0D2 B3GAT3 DNAJC27 CD99 EPO ACTC1 MED21 PEX11B RFX1 POF1B UIMC1 ADORA3 C16orf96 RGS18 KLK5 PTBP1 CARMIL1 ALDH9A1 ACTMAP
CDH15 SEPHS2 CLK3 KCNJ2 ORM1 CEP170 TIGD3 H3-4 ATAD3A GSDMB COL19A1 DRC5 ACTBL2 NRF1 ZNF620 SAXO1 ZCCHC7 PLPP6 PEX26 ITSN1 EXT1 STYK1 FAM180B CNDP2 CNTN2
MAPK1 IVL ANAPC1 NDP TP53I13 MOK IL36B PLA2G4D GFM2 PRCP SMIM14 TNS3 BIN1 TLR3 GRB14 EFHC1 STAP2 DYNLRB2 TAFA5 GPRC5C ACOX3 RAB2A CLDN11 CHCHD2 MAP3K7
PRKD3 ERMARD SNX33 KLHL38 SLC5A6 GGNBP1 ICAM1 SENP3 IFRD1 CD1D HCFC2 GPBP1 CUL3 RAB41 KLHL5 NR5A2 ANAPC13 SMOX ANKRD2 QTGAL BCAN STAG2 TUBG2 EDEM3 PIP
FAIM TRAT1 HMGXB4 MTX1 OGT ATF7IP2 MESD SIN3B ZNF674 ABCD2 KIRREL3 SURF1 CHURC1-FNTB RABGGTA MRPL18 CFAP45 TXNDC11 STAM2 POLR1F TXNIP ZNF76 C1GALT1 CDK15 CILP DRC8
YAE1 IVD AQP12B UBA2 SMCO2 NIPBL IFI30 GSK3A HDAC5 YOD1 KIAA0930 NOB1 AKAP1 OR7C2 SF3B3 CNKSR2 POGLUT1 ANKEF1 CCDC47 JOSD1 MYLK3 NDRG3 TMEM201 MUC2 FIBIN
COX10 ERC2 RHOA RALGAPB SUPT20H SPATA17 ATP5F1B RAD54B ALKBH1 CEP44 KNTC1 PLCB1 SRP54 NABP2 IL17RA KASH5 EIF2AK4 PWWP3B RELL1 ZNF804B DUOXA1 ASB2 PAPLN TAF12 SRFBP1
FLJ22184 E2F2 RRAGB CCSER1 SLC17A2 C1orf21 ZFPM2 PTK2 SERBP1 ENO4 RTN4R RANBP9 ETNK1 GOT1L1 PDZRN3 GSTM5 KIF20A CYP4F12 BAK1 ARL6IP4 FASN IQGAP1 CENPL RASGRF1 NIM1K
RIOK3 SYPL1 EHF METTL9 PAFAH1B1 LACTB2 ST3GAL6 AEBP1 KGD4 DUS4L CLIP4 DNAJC3 DHRS12 C6orf163 NELFA CR1 NDRG4 CDIN1 ATRNL1 LBP PBLD PTPN12 POLB TMEM47 ZBTB37
TMT1B TYMSOS RNFT1 ETFDH ACHE PTPN21 PRDM8 TMEM64 AQP6 RPS23 DNAH6 BLOC1S6 MRPL10 EDDM3B SLC11A1 SACK1F ANKS6 ARFIP2 RRP15 OR1Q1 JUNB NSF SLC25A38 HINT2 DSCC1
CHD4 ANK1 SLC30A3 GPR139 KCND3 KDM2A CDK4 CHD1L SIRAL1 DPP7 ECI1 MGAT2 LPAR3 ZNG1F KLHDC3 MOB1A PNKD ULK3 MFAP3L TEX13B TMEM37 TKFC GMEB1 IFT80 NFE2
TRMT2A RAB35 EXOC2 IL13RA1 C21orf140 ZNF90 MTA1 TRIML1 GDF15 HDHD3 B8ZZS3 PRUNE2 ZNF75D ACSF2 PNMT TAF1B WDR87 HNF4G RASL11A ZNF248 GATA3 CARS2 FAM47E OXNAD1 MC4R
PEX6 PPWD1 ESCO1 ACBD3 OXCT2 DHX8 ENTREP1 FAM78B RNF103 GAK CTCF CITED2 PSMA3 RAB6A C3orf38 PRELID1 ANKRD40 FGFR1 TRIM50 IRF9 AEBP2 CSAD SRRD PIP5K1A KLK11
CTSZ GOLGA6D GZMA RSL24D1 IFITM3 THSD7B RETREG3 VSIR SKOR1 NR1H3 CANT1 CHI3L2 GABPB1 FKBP8 EEF1A1 DHRSX PCMT1 SCD TUBGCP5 HNRNPM APOE GET3 TRIM56 SLC2A3 PARP16
ARIH1 GPRC5B PMS2 PTPN1 DSG2 DRC2 GJD2 STRIP1 CDCA2 FAM149A KLF14 ACBD6 CHIT1 NCOA7 DDOST DKK2 RAB9B ENPP2 KAT6B PRC1 PNMA8A KLHL35 ZNF358 CCDC138 NELFB
CRYBG1 CRB3 TRAPPC11 ANKRD52 RPS7 C8orf33 EIF4A3 PHF7 KIFAP3 UFL1 AIRE CFAP97 PLPP4 PAGE4 AGMAT LIPT2 TSC1 BCL3 ZNF860 TMEM141 ADD1 LINC01549 TEX47 NBPF4 PITPNM2
GATA1 RSKR SLAMF6 COLGALT2 TSC22D2 ZNF318 CRYM CA9 AHSA2P PHACTR2 WFDC3 CAPZA1 SLC6A13 FAM53B CDS1 MAGEA11 CTSH LHPP GTSF1L ESRP1 HSPA6 TRMT61B ARFIP1 RBBP7 BRPF1
DCAF13 CPSF2 MYL12A GLCCI1 HKDC1 BAIAP3 SPDL1 MEOX2 PDCD1LG2 TTBK2 HOXA6 WDR77 PIMREG EOMES PDK1 ADAM2 NUP214 H2AC14 NBEAL1 SUPT7L KCNMB1 ZKSCAN2 TTPAL NOP16 SRRM1
TMPRSS4 CCDC40 DRG1 SASH3 ID2 ZNF30 DTX1 HEATR9 GIPR ABHD13 METRN PALM3 SHPRH UBE2Z EDNRA NPY2R PPP3CA ING3 UBE2N ZBED10P CREBBP ZNF736 MTARC2 APOLD1 SH2D1B
SSRP1 GHDC ZNF33A ARHGEF39 ECPAS FEZ1 PREB TEX30 DNMT3A FAM171B DENND2C IBA57-DT ENPP5 GJA9 LRRC19 RAVER1 IDH3B ALKBH5 LRRC25 PIP5K1B NT5DC2 ZNF510 CA3 ACSS1 TMPRSS11D
RASSF9 PAX2 NLRP9 ZNF691 RB1 PIK3CD-AS1 MAFB FRMD4B ZNF622 ARL6IP5 IGSF22 ADGRE5 ILDR2 CACFD1 ETF1 ONECUT2 SETX THUMPD2 ITGB2 DHFR2 ATMIN ELMOD2 SFTPA2 ISCA1 NIBAN1
NLRC4 CCDC71 WDR53 ETNPPL SMS RPS27A IL23R SVOP ZNF155 SPATC1L TUBB3 CTDSPL2 PPP1R15B APC CCDC172 CYP4F11 GDPD2 USP15 PGLYRP2 SCN11A PARP6 RNF5 PLXNB1 POLR2G RBM11
ZNF276 ZNF783 ZNF653 ANKRD24 TNKS2 ZNF558 TTC14 SOD2 CHST9 PLCXD3 MYF5 RWDD2B MTERF2 LRRC37A3 GIT2 POM121L7P FAM156A BCAM PEX11A ZNF667 ANGPT4 IRF4 LIAT1 HSD17B11 H2BC15
MRS2 SIPA1L2 FAM167B CHAC1 KIF21B ZBED8 DNPH1 FMO2 OSBPL11 KATNA1 ADSL KAT6A AHCY SETD5 ZNF763 CELSR3 SAMD9L TMEM63C AADACL4 CLDN1 OSGIN1 MOSPD1 CHP1 ART5 USP42
CYB5R4 HMGB1 CREBL2 PABPN1 TMA16 MITD1 TRMO BHLHA9 RAB31 AIFM3 BCAP29 HTATIP2 MYMK XPNPEP2 NUP188 CAPN6 UBR7 CCDC85A GAL3ST1 ARPC2 IDI1 ACTL6A LRRC3B GPD1 OLFM1
SEMA4C OR4K15 COL15A1 TRIM35 CCDC102A GLT8D2 PIAS4 CCP110 SLITRK4 RAPGEF1 TRPA1 SLC9C2 KHK EDARADD SRSF2 CYRIA LRRFIP2 ZNF814 FXYD7 PAPSS1 RANBP2 ITPR2 TRAPPC9 MUC6 RAB33B
HJURP CLK2 DNAJB6 H2BC5 PCDHB16 RP1-241P17 HEXD DELE1 AFAP1L2 CACHD1 ERGIC1 ZBTB7A PMAIP1 ZDHHC2 CEP55 ERICH2 CASP7 HBS1L CPPED1 HIF1A TP73 TMX2 ST6GAL1 SRSF5 PEX3
SH3PXD2A INPP4B WNK4 LINC03042 TBX10 EMCN ATOSA CRYGN COPS4 COPG1 CDK18 F13B RPSA2 LINC01545 NUP42 MMACHC IGFL2 PALS1 BSCL2 POGK SHOC1 ALAD NEU4 TIGAR MC5R
C19orf38 LDHB SAV1 DDX19B ATRN MAPK7 EMILIN2 DRC10 SEPTIN3 DCAF16 SIAH1 PROSER2 FARP2 NOM1 FOXP4 PTGR3 TSR3 GLA CDC42EP3 GID8 MAP1LC3B2 SUMO3 CRYL1 SUCO ATN1
TRMT5 PTF1A TYROBP TRPV6 DPPA5 TOP1MT PGLS SUGP2 OLIG3 RBM6 TCTA NAV2 RHOB SERPINF1 CDKN1B ATXN2L MSANTD2 GP6 FBXO31 FADD THRAP3 C2CD2L MRPS30 BROX PABIR1
CES2 DNAJB9 ZNF576 RALYL PLEKHG2 MEIS1 PHC3 ZNF160 GLI1 GPC3 IFIT3 MAGI2 PCSK4 CD276 SH3BP5L PAK1IP1 SH2D3A VMP1 OR13C3 CSRNP3 LAMP2 FAM3B DUS3L ATP1B3 CPNE8
FANCL HDAC10 NT5C2 TMED9 MEGF9 KCNE5 PELI2 RNASE7 ERP44 LTBP2 LMTK2 PDP2 ZNF227 PPP1R7 NT5C3A CALCOCO1 ZNF354B OAZ2 HSPA5 ORC3 NRG4 MED10 HOPX USP44 EPB41L2
COX6B1 CTF1 STAC2 SYPL2 SERINC1 PCMTD1 EIF3K DCTN3 UQCRC2 ATG3 SERPING1 PPM1J LINC01555 SLITRK2 GRP ZNF677 CACNB1 FBXO43 UBE2T ORAI3 DEPDC7 PIKFYVE LDB2 DEFB104B SLC25A37
KDM6A GDAP1 VPS13A F6X152 IL27 GOSR2 FAM170A COG7 ALDH3A1 GRPEL1 OOSP2 NCF4 ZNF33B NBN PPP1R9A UFSP1 SAMM50 NOSTRIN COBLL1 CYP2E1 TOMM34 ZNF408 RSPH9 LOC285095 MRTFB
RPUSD4 SNRNP70 CRELD1 STK38 CXorf65 RAD51AP2 BICDL1 PARVA TTR PLXNA2 KRT17 LDLR METTL21A URM1 TYK2 TDRD3 KRT20 POM121L12 BAP1 ATP6V0A4 ALG13 PIGH CFAP90 NAA35 NUDT8
NPEPL1 ERLIN2 ATG10 MATK DAB2 DHX58 PLS3 MRPL36 C5AR2 CYP2D6 PDE2A TBC1D3 KDELR2 AIF1L TCTN3 PHACTR3 COA4 EWSR1 HPSE PXMP4 TRAPPC6A RUNX2 TSLIG3A RUFY4 FBXL20
STPG4 TRIR STPG3 SDR42E1 CDCA5 SMPDL3A PTRH2 SELENOM PITPNM1 ADAT2 BAG6 ADAMTSL3 ZNF512 MBTPS2 OSTN PLEKHS1 HTRA3 PRDM11 TP53INP1 HGH1 CIMAP1A PRRG4 ROR2 ZNF624 SPATA31H1
CHN2 PPP1R13L RFX7 UTS2 NHERF1 CEMIP2 ODAD2 ATXN10 TMEM263 TNFRSF12A EIF3H NEK9 APOL2 POLD2 CHAMP1 KLHDC1 CPSF3 PNMA6A TTLL5 SLC25A36 MNAT1 EMP1 RALGAPA1 PRDX1 WRN
PQBP1 OR2D3 TUBB2B PPCDC MRI1 LSM3 SYT13 FSAF1 FNDC5 ZNFX1 PREPL TIMD4 DNAJC1 CISD2 TMEM114 TIMM13 B8ZZY5 KIF12 RTL8A STRADB RAB25 RHPN1 CFAP221 MARF1 LOC101060440
OR2AE1 ABHD15 VRK1 YWHAB KCNIP4 PRSS50 ALDH16A1 PPP1R14B FKBP1A MPI PTPRQ BNIP1 YWHAQ HIBADH UCP1 SFXN2 SLC9B2 CLDN7 DKFZP666M039 FBXL14 ABCA1 CROCC LARS2 ANXA1 CNIH1
CZIB LRBA H3C15 OAZ1 PLD3 PDCD10 GAB3 SIK1 AKT1 GAGE2D TOP6BL METTL5 SEBOX MGLL PNPO VNN3P KLF5 H7C4H0 FOXD4L4 LNX1 NSRP1 PIP4P2 FLACC1 KIF2A VPS16
SLC30A4 BCL7B MINDY2 RABGGTB ATP6V1C2 FPGS LRRTM1 SGCD BRD3 ITGB8 SIRPB2 MAN1B1 ATP4B SETDB2 CHGB RECQL5 LSG1 TOR1AIP2 SOX2 FOSB POU2F1 SETDB1 CDCA7L PDK3 NPS
NWD1 TSC22D4 KPTN RFC3 CD46 ANK3 DCTD MAST1 MECP2 SLC22A3 KRI1 MSRB2 IKBKB MUC4 ZBTB20 NUP35 FCF1 DUOX1 NSMF MUS81 UBE2E3 DEPTOR PIAS1 ZNF436 TADA2B
S100A13 SLC30A2 CPNE5 SNAP29 TTC31 C3orf52 SMPD2 DNAJC21 ATXN7L2 ZNF430 FAM219A TRAIP TEAD3 GNB2 POTEH MKRN3 FRY C19orf53 PLEKHA2 LRRTM2 USP30 NOSIP TRMT112 ENO2 CARF
ENTPD7 MATN2 PLXND1 HSD17B7 SYT12 TPCN2 YAF2 YTHDF2 CFAP276 CNR2 D6REZ9 WDR41 HECTD4 PITPNA HELQ RIMS1 TASL IQUB ATF1 RAB12 ARHGEF16 SCLY ORAI2 ANKIB1 CTSA
POLR3E LPAR6 METTL16 PBXIP1 PHF3 OXSM LDHD TJP1 PHC1 SYF2 MOCS3 ZBTB48 CYBRD1 CEP57L1 RPL35 MBD3L1 CALM1 SORBS2 LGI4 DAD1 HAUS3 IRX2 DOP1B TPP1 RNF128
YS003 PCDH7 NAP1L5 USPL1 GCA PAX3 GLDN SERPINA3 SP2 ZNF813 SCGN MYT1L FAABTP PRKCZ GGTLC1 EIF3L NTRK3 CBFA2T2 PNMA3 RPS15A ADAMTS18 SHC1 TBCD EGLN1 PTPRE
COQ8A LIN7C S100A7A CEP78 TIAM2 KCNQ4 MGA SLC43A2 MAP3K15 STOX1 MAOA PCDHAC2 MAPT BIN3 CACYBP ATAD1 DUSP10 ZNF793 HTR1F AKAP19 PITPNB INPP1 HDLBP MDM2 SRARP
MACROH2A2 CTXN1 HTR4 TRO ERO1B NOG DCST1 APLP2 BSG PROZ FAM229B SYCP3 ZC3H15 DUSP26 LNPK PRKG2 OCIAD1 RPS10 C1orf116 PLAA DNAJC24 GGNBP2 CDHR4 PCLO KIF5A
DNAJB12 CEP89 FBXO6 GUCY1B1 PRPF39 FBH1 SLC46A3 NAT16 NPFFR2 FAM27C DNAJB11 FER NOMO1 ARSI TMEFF2 KIF2B NEDD9 ZNF696 PLCD4 CCDC170 SH3GLB2 FAM13A LOC100132247 CFAP251 SNRNP35
SSR4 ENTREP3 COL20A1 MIEF1 PBK CYB5D2 RIMS4 F5H5A5 ACOX1 SAMD4B OR52D1 DNAJC2 ATP2A3 TSEN15 TOX3 AJAP1 KLHL18 CYFIP2 RNFT2 STX19 IGSF11 ITGBL1 PEX5 ZNF487 LONP1
TAF15 RPS21 LARP1B TGOLN2 SMAD1 MITF H3-5 RUSC1 TGFBR1 TEX35 HYLS1 CACNB4 S100Z LACC1 CD8B GRXCR1 SETD1B SLC35F3 SLC37A1 HEMK2 KCTD17 CEPT1 TANGO2 CIMAP2 SLC43A3
ARPIN FNDC11 MYRF SIRAL2 MED28 GDA ATP6V0A2 SMPD4 NBPF3 SART3 ZNF836 ZC3H4 CNP RAD50 RAG2 CTAGE1 SNED1 CKAP2 FERMT1 RPL27A GALM FAM204A SOX9 AS3MT GGCT
PPP1R27 COPZ1 APBB3 IKZF5 IL15RA METTL24 SEMA6A ZNF407 EMC8 SRPRB LRRK1 ZNF454 MYLK2 EMP2 ARMCX2 GRK5 RDH14 CIDEC UBE2K DGKH SETD4 NSG1 SRPK2 JAK2 TGM3
RSAD1 ATP23 MGMT AASS FRRS1 CTRL PKP1 NIP7 MYO15A PRAMEF12 PKD2L1 SUN5 OR4C3 C1QL2 ACVR2A CDK5 AKAP9 SWSAP1 USP37 RAB11FIP5 HMGA1 DSTN PACS1 ZNF846 GOLGA8N
GADL1 ACTL8 GRAMD2B ARHGAP33 PPIL3 NCAPD3 PIK3R3 FNIP2 SPON2 NT5DC4 NDUFA3 VIPR1 TAF7 CASP6 C19orf48P RBM33 RBBP4 TEKT2 PRPF38A RAB30 IPCEF1 CD83 SYDE2 STX16 SLC18A2
SPRING1 RXRB EIF4ENIF1 GRM1 CYP2U1 GPN3 SEMA6B DYNC1H1 TBPL2 FARSA SLC16A14 PROC HMX2 PLA2G12B GABRA4 DLGAP5 KCTD19 APOBEC4 SERPINA4 KLHL26 PAPOLB PTPRZ1 GDF2 ANO1 LAPTM4A
NTN4 SMAD9 COQ8B BTAF1 PYCR1 NAP1L6P DOCK6 DNAAF10 RNF122 ANPEP FAM149B1 TBCB MAPK4 ZNF502 RIPK2 MYLK FKBP5 AKT3 TNMD MEX3D MOB1B LRRC45 BORCS7 BLZF1 IHH
HNRNPA2B1 SLC25A17 GOLGA2 NAMPT ITIH3 MADD GAGE2A AKAP12 UCK1 TNFAIP6 RPS29 GALNT2 RPL9 XAF1 WHRN FAT4 CIAO2B SORL1 MSRB1 EPS8L1 SH3KBP1 ADGRG5 VAV2 EPRS1 SCUBE1
SLC9A6 SSUH2 IRF2BPL TAF1 DNAAF5 NLK N4BP1 KITLG ACSM3 VPS50 ZNF554 STXBP6 HFM1 SCGB1D4 HRAS RBMXL2 CPNE3 CNEP1R1 CATSPERB OSM DEFB106B NFRKB SPATA45 ZNF275 CNTN6
GSG1L ZNF559 PCDH11X COPB2 TLCD1 RNF135 TMEM205 RNF11 RITA1 TUT7 SLC25A10 ABLIM1 EPHA8 SEPTIN4 FNTA LRRC39 PPP1R42 POLR3B LRRC28 TCEAL7 BORCS5 AMOTL1 TPBG EMC2 CCR9
TANC2 FMR1NB LIN9 HTATSF1 NCKAP1L SMARCA4 PTPRK MELTF MPG TMEM252 ARFGAP1 AGAP2 UROC1 XAGE5 AFDN MYSM1 CES4A CNRIP1 PRELID3B AHSA1 PPP3R2 PARPBP USP47 LINC02693 LOC152586
KIAA1191 BEX4 KCNT2 SEMA6D SRSF7 CIDEB MRPL37 CTBP1 NTPCR MPC1 TP53I11 MYOF LARP6 I3L2F9 EXOSC2 SREK1IP1 TMEM120B TMEM248 EIF4E1B ART4 RNF213 COQ4 CCDC149 SNAP23 B3GLCT
SYNE1 THOC5 KLHL6 STING1 CDC50B TNPO1 TPST2 YPEL4 CYP7B1 ZBTB17 GNB5 AGO2 TNFSF13B KIAA1671 ERICH4 CCDC159 NIN PRR14 RFX6 SLIT2 PPP1CB EIF2S1 TARM1 ERN1 MEPE
NKX2-3 CHAF1A TAS1R1 RRH SCP2D1-AS1 THEM6 NR2C2 COL21A1 CLSTN1 THOC2 ARRDC5 CYB5B TMEM39A CAV3 REEP5 EPHA7 ZNF383 LOC100288966 MTF1 NAGK OMA1 CRYZ TXN2 ARHGEF33 PLAT
KRTAP8-1 RPIA NRBP2 DAZAP1 C5orf58 CCDC106 DNASE1L3 CTNND1 TSTD2 LAX1 ELOVL2 MAP3K13 CHCHD5 SPATA7 SHISA6 FUS SLC23A2 PDHX ENC1 RNF14 TMED3 DYRK1A BEND6 UHRF2 KLF6
BRAT1 SRRM2 PRICKLE1 SPG11 NFIB MPV17L BICD1 IFI44L TPRG1 BMPR1B NAA11 GNRH2 TCAF2 OTX2 ARL8A ADPGK NMNAT3 PRSS53 CAMSAP1 SIMC1 CERS4 TMEM106B OSGIN2 LTB4R2 VMA22
ZNF658 AKTIP HBA1 ARHGAP36 TRMT9B IL1RN PYGO2 LRP10 TRMT13 STOML2 PAICS TFPI NAP1L2 PARL LIN54 TMEM92 TSPAN32 EXOC3L1 PNPLA6 ZSWIM2 BCDIN3D DDX3Y PLAU CTTN DMAC2L
EFNA1 AFF3 IFIT1 C12orf42 AFG3L2 SOS2 LRRK2 SLC10A3 ARHGAP11B TASOR TAPT1 C9J1J8 NR4A2 CATSPERD GTPBP2 LDLRAD3 WNT8A TMEM179B ZNF569 KCNA10 ADAMTS14 CFAP61 ATP11B SERPINH1 SERPINB12
H2AC19 SUPT6H LRRC75B MOB4 KTN1 CDH20 HSPB2 NDUFB5 NMI SPATA12 LRPAP1 INSRR CCDC144A UBR3 RPL12 DNAJC7 ACVR1 SMPD1 CCDC117 DPY19L3 APOBEC3A ZNF79 SUN3 TMEM50B CEP76
RAB32 DCTN6 MATCAP2 ZNF526 ENTPD2 DNAJC4 SCUBE3 RYR3 PHLDA3 GAGE13 DMAC1 CRACR2B SEMG2 ATRX ZNF747 TUBA1B UBAP1 PCDHB7 RNF167 RASA2 RAB27B SRCIN1 TBC1D4 KDM4D DPM2
HGF ZNF780B ZNF550 APOBEC3C TPD52L1 TC2N POFUT4 RNF170 ZBTB21 ZNG1B SYT4 HPSE2 C21orf91 PPP2R2A DEPDC1 RALGDS NPEPPS DALRD3 CHAC2 TSHZ3 EIF4EBP3 ARSH TMEM78 ATXN2 APOA4
MAP3K19 SAPCD2 MAPK3 SH3BGRL3 MGAT5 CSRP2 DR1 PSMD1 BRS3 OCRL CHEK2 HMHB1 ABHD5 KIAA0825 PHIP NOMO2 SENP2 RASAL1 GMNC MXRA8 SIN3A CD47 PCDHB15 FASTKD1 CCDC59
RASGRP2 ZNF891 OPN3 ARHGAP5 CAV2 PCDH12 TTC27 PLRG1 LINC02908 GSK3B E2F4 AGXT PRMT7 LENEP CNNM4 TM9SF3 EXOSC9 DNAJC16 KIF13B TRIM5 RBM15 MYLK4 CCDC122 OSTF1 KLB
SF3B5 NR2C2AP FAM78A CD1E BMI1 POP5 DEPDC4 I3L0F6 COLEC10 RMDN1 STIM2 PHC2 REC8 LARP7 HEXIM2 PPP1R2 ATP2C2 GIMAP7 ZC4H2 RNF146 SENP8 GABRB2 EIF3I FOXD4L5 PPP2R5D
GLT1D1 TSGA10 BMAL2 ODC1 CBX4 GSTA3 CLXN TAS2R42 MS4A6A RYBP XKR6 GRIN2C ITM2B ISOC1 STAB1 IPO8 MACC1 BLTP1 SLC30A9 HIGD2B KLHL23 TMEM143 RFC5 TNN KLHL14
NAF1 GLIPR1L2 PID1 EIF5 SOCS6 POP4 VAMP1 TMEM38B HECTD3 UBOX5 SCN9A IL16 ACVR2B NACC1 CCAR1 PRR23B ACER1 CCDC116 SPRYD3 TICAM1 KARS1 RERG CARD8 FICD POC5
MLIP CDV3 MAPRE3 ANXA11 TMEM59L DYM PPIL4 TRARG1 CPB2 NFYA TNFAIP8 THBD GPSM1 FAM174C NUDCD3 SMIM23 POU3F4 TNS4 UCP2 SLC35F6 OGFOD2 PLAAT2 SYAP1 LRRC41 EMX2
KLHDC7B SIPA1L1 CAMK2G SHANK3 C16orf46 GTF2I MED4 ALDH1L1 BLM HSPA8 GGT7 DUSP19 SEZ6 METTL3 SRGAP2 GARRE1 PAQR7 PLCG2 CLRN2 ZNF461 TMEM9B C11ORF48 CNST DNAJA3 SIM1
GFI1 CNTFR IL18R1 GIMAP8 YQ037 ISYNA1 SHKBP1 GRAMD1B SMARCC1 PLCB2 MMP14 ZNF787 ZNF274 PI16 DESI1 ASIC2 TUBA3C USP12 ATP1B4 LYSMD4 EXO5 ZNF268 IRF2BP1 CFAP157 GREB1
MVP OLFM2 GAR1 CRYAB RASEF SLC37A2 SMYD5 CLEC2B PRAMEF22 GPR22 WDR90 HGSNAT DPM3 DOCK7 RCN3 ZNF610 PNPT1 RPS6KB2 CCSAP NR1D2 HIF3A S100A7 ZNF567 NPAS2 PTPRJ
CPA4 TMEM254 B3GNT9 INPPL1 RPS16 SLC20A2 METTL25 GRAPL ZNF778 GTF2E2 TMED2 MED18 AGBL2 TRAF3IP2 ERICH1 EXOC6B PPP2R2D NPHP1 CXCL12 C18orf32 MAMDC4 APCS CLIP2 BNIP3 EMC1
PPP1R12A TGIF1 USP17L18 PATL1 ENKD1 NIPSNAP1 GOPC WDR62 RNF24 RPS6KC1 TYW3 SLC6A1 ZFP41 CPNE9 TNIP2 TMEM177 ZFAND5 ZFP28 ELF4 MED8 SCFD2 EOGT CXCL11 MVB12A EN1
RNF13 M6PR TMEM132B LRFN3 GASK1A FUNDC2 GPR107 ADM GMIP NHSL3 STUB1 PPL STK32A C2orf80 PPP4C COQ9 TPM4 KPNA7 LRRN4CL MRPL50 ADAM29 ZNF671 DPM1 COL12A1 BOD1
DLEU1 FBF1 NCAPH UQCRFS1 FAT1 KRT32 ZCCHC10 SPTY2D1 AC092811 PIGZ TBC1D26 PRSS27 MCM4 UTP4 RPS17 LRRC73 PHF2 SYT10 HPS3 ZBTB26 GCK DUS2 STAMBP PLCG1 RUSC2
EPCAM ZNF132 SELENOT DDB1 TRIP12 MID2 SIRT2 MARK2 GANAB ZNF329 OR8K1 H1-0 OR51T1 PRDM14 TMC3 GORASP2 RSBN1L RPP25 ZNF668 SLC25A12 C1QTNF7 SLC26A8 SETD9 MB21D2 FBRS
CDC42 CHTF8 RTL8B ZNF507 CSNK1D MFF GRHL2 CD300LF GALT PPM1F PTCH1 MYOC XYLT2 IGFLR1 G3BP1 FBXL22 SLC38A7 CORO2A RNASEK-C17orf49 STAP1 RUBCNL MARK1 NOTCH2NLA PRPF8 SECTM1
CCDC112 MACROD2 AQP3 NAIP DRC12 DIAPH1 TUBB2A CWH43 REV1 CENPP LCN10 ATP7A SGPP1 USP32 UNC5CL GCM2 CFAP263 ZBTB39 P2RY2 ANKRD11 RAB11FIP4 SETBP1 ASNS BRD8 BUD23
CRCP ZP2 XRCC4 LIPT1 MAP3K6 EPDR1 CA8 HEATR5B RTKN2 TRIM46 C11orf87 KPNA4 STRN3 FAR1 LDAF1 RUVBL1 EXTL2 RAB9A TMEM156 CALCOCO2 HTR2C ATP5PO KIAA1143 STEAP2 GNG5
TAF5 TMEM213 ARID1A ATP1A4 MIS18A USP45 ZNF580 DEAF1 CHMP1A ANLN RPL22L1 LOC728763 DEFB131A TBX18 PSMF1 PSMA5 TOPBP1 LYPD2 TBC1D8 NYAP2 TMEM123 DCLK1 ZRANB3 CEP104 PRIMA1
POLE2 ELOA3P MAP9 STRAP APCDD1 DPPA2 CUL4B RPL10 CTSL SYNGR3 NEK11 CYSLTR2 KRT4 TMPRSS12 RPS6KL1 PABPN1L HMGN2 LBH NUBP2 MCMBP CIB1 PROKR2 NHLRC2 LARP4B ZNF614
SLC35A2 TSPAN4 C8orf44 SAA4 BCR P2RX2 RGPD4 CALHM4 STBD1 OS9 DIRAS3 GARIN1A RAB11FIP1 LCN2 DOK4 TEX12 B4GALT2 KIF27 DENND2B PDSS2 SCAP MAP7D2 PHYHD1 SLC9A8 ARHGEF2
HIP1R MLLT1 EGR4 TRMU PPP1R15A GLB1L EGR1 LDAH AP1G1 BSPH1 RBM41 MDH1B RRM2B NPR2 SPINT1 MRPL28 UBAP2L TBC1D12 GAMT CUX2 MKI67 MMEL1 USP5 PDLIM1 TAMALIN
TMEM63B GLP2R CHDH ANO3 DCPS PDE4D CARD9 B5MCZ7 CAD CEP97 NUDT4 DHX15 CPT2 ATP8A2 MLXIP ST18 SRD5A3 HARS2 EFL1 TLN2 RAB23 BAZ1A NDUFA2 DPAGT1 ISLR
LINC01588 DCHS1 MAGOH SRA1 NRSN1 EVA1C TFAP2B ACYP1 TMEM45B KRTCAP3 QRSL1 TRPM2 CERS3 VSTM4 SAMD8 KCNJ6 DRC7 MAP2K4 ZNF608 TBC1D3H AGBL3 EML1 STXBP3 ZFAND6 GEMIN6
LINC02875 ESS2 LRRC34 NLRP2 H2BC13 NME3 HAX1 SLC25A53 DSG1 CDIP1 MPHOSPH8 MRPL35 OR4X2 FAM221B ZNF547 PLCD3 SAR1A CRH XPO1 BLTP3A KRT31 DUSP16 CD44 ATP6V1F CEP41
CCT3 ZNF428 PHF6 LMO7 CA5B REDIC1 IL33R SLC12A8 GLTP NPHS1 ATP6V0A1 ZC3H7B AK8 PDXP IFT57 JUN OLFML2A HSF5 CHST8 NBPF12 EVI5 SLC9B1 SLC2A6 ALG1L1P MAP3K9
APOL4 TAOK3 BLTP3B MYOD1 INSIG2 ELP5 TNFAIP2 MRPS24 B4GALT1 TBC1D14 LEFTY2 PRDX2 ZNF229 CABS1 BID IFT70A WASHC3 KIF1C NR3C2 PRMT1 PAPOLG RPS3A FAM107B GALNTL6 MEAK7
BOD1L1 SLC35F5 GTF2B STK17B RO60 CST8 TBX4 PRRT4 ZFR2 RESP18 RETSAT CFAP119 GNL3L FAXDC2 SLC67A2 TGS1 SVBP ZNF626 KCTD11 ZNF235 LASP1 GNG7 GOLGA7 FAM50A PM20D2
ELP3 EXOC6 OCA2 POLA1 GAGE10 NEK8 RAI14 ZNF548 AKT2 TASOR2 EPS15L1 WDFY1 TGFBI CPSF4L ELOVL3 POLR3C TOM1 DEPDC1B ZP4 STARD5 FAM120B ZNF841 DCUN1D3 SLC4A11 ATP13A4
UBE2G1 HS3ST2 GAB4 CCDC110 IFNAR1 PLXNA1 TRAF3IP3 ASB13 PREP PIGC SARNP MYH10 PPP4R3B TTC24 KHDC4 RTP2 FGF3 KCNA6 JKAMP ADAM23 GCG TMOD2 SLC16A4 ATP6AP2 DDAH1
PDHB SLC8A3 ZSCAN5A CORO7-PAM16 SERPINC1 ZNF512B QTMAN WIPI2 PARP14 CLGN CEP192 GM2A MTUS2 UNC50 ZNF384 STAMBPL1 PADI2 STARD3NL KLK13 ZFX GPR27 GNAO1 SHH POTEF TACC2
KRTAP21-3 PIERCE1 GPR137C YK019 CD109 DEFB134 ADGRE3 PSEN1 CDH1 HARBI1 CMTR1 TMEM116 RUNDC1 MRPL22 SERPINE1 PILRB GPR153 ADAMTSL5 HPDL REL SERPINB6 ZNF280C SHF SLC22A11 TBC1D5
A2A3Q1 ATXN3L PSMD2 AGAP1 ASRGL1 NUDT15 RNF10 ANO10 MAPK15 PHLPP2 GPATCH11 CERCAM PC DDX4 FDCSP KCNG1 CRABP2 EEF2K SETD2 SIGLEC8 CD300C PDXK TRAF6 DNAJB7 MBTPS1
CELF3 FXR2 MTNAP1 EPHB3 HEXIM1 TIPIN HSD11B2 FLT1 SLC25A33 RABL3 ADCY10 SUSD1 SLC16A7 MAGEE1 DPF2 RAD51B TEC MFAP2 RBMS2 GLT8D1 DCPH1 ACKR3 SVOPL ZNF414 CPT1B
H1-8 SOBP FAM32A KPNA3 SZT2 ANKRD20A2P GPCPD1 RHBDD3 LBR ARL10 ERBB4 DNAAF6 STX3 TRIB3 TRIM64C ZNF704 LARS1 SEMA3C RPA2 SNUPN KLC3 TCP1 DDX19A EPYC TRAM2
FCGR3A ORC4 KLHL40 TAFA2 QTRT2 UPF3A ZYX IFI6 OCEL1 MALT1 HRC IFITM1 RNF20 NKAIN1 PRDM6 SBK2 PDIA4 ARNT SLC25A25 AP4E1 CARD6 SPATA25 NFIL3 CCNL1 LRG1
FBXO8 NODAL SLC25A21 MEOX1 FERRY3 BZW2 FKBP1C PABPC4 MEGF11 MAT1A BIRC7 SMPD3 RPAP1 CDKN3 PDE4A SKA3 GPR173 MTFR1L CRAT NCALD RRAGA PLEKHM3 SYT16 MAGEA8 WDR73
PFKP SCRG1 ANKRD49 OR2Z1 ZNF830 KIAA1958 SPIRE1 EMC7 MTPAP PARP1 ZAR1L BEST3 CCDC126 TUBAL3 HOXB4 PDRG1 ALYREF PSME4 PSMB10 TPX2 TECR NDUFS4 CCNG1 SRPK1 TERB1
SHROOM3 GLCE ELOVL5 PSMB7 JUP TRPM8 MIER2 PHOSPHO2 CYTIP SRSF11 TRRAP DDA1 PIGG IGSF9B KCNS2 KLHL11 STAT4 ST3GAL4 NAA38 DDX53 ANXA3 GLRA1 ZCCHC24 PRSS3 DCTN5
ARHGEF40 PARP4 NELL1 TIGD4 L3MBTL4 SH3D19 NCOR2 CSTF1 CLPTM1L ARSF B8ZZR3 BACE2 PRR11 PRKAR1A SACK1G PON3 FASTK SHROOM4 SPAG16 CMTM1 B9D1 XPO7 ZXDA BAALC RETREG1
HNRNPC PGGT1B LENG9 ARID3B LGR5 DENND5B H4C7 PIK3R1 ZNF646 NAPRT SPINK4 RNF115 PYROXD1 C17orf78 FOXS1 PIR OR2W3 EIF5A OARD1 NUP62CL TCEAL1 LIPI GPC4 CAMK2D PRPF4
CDK9 SDC3 AARS1 ASNSD1 POLR1A B1AKH7 GOSR1 TFE3 SREBF2 DNAH1 SLC4A5 WFDC8 LEO1 EPHA1 BANF2 CHMP2A MT-CO1 GK5 ADCY8 CHODL GOLGA8O CT45A5 FAM168B CEP126 YWHAZ
ATP6V1E1 PGS1 CEP20 BRICD5 GABRA6 SLC8B1 LSM6 CCKBR SLC17A6 NCAM2 POLD1 MAN1A1 RPGRIP1L SH2D6 B3GAT1 PAX4 LRRC74A VSIG2 AZI2 EFCAB3 SRP19 EIF3M NAP1L3 VWA5B1 RHEX
KRT23 RUFY2 MUTYH ANGPTL2 ZNF324 PIGK MYO1A GTF3C1 DCDC2C RUNX1 GYS1 INTS6L MTA2 RNF220 NRP2 IL1RAPL2 CSTF2 DOCK3 NCK2 POFUT2 SP6 OPTN NAP1L4 HFE MLF2
CDK2 ACOT1 TADA3 SMARCD1 GPR158 ACY3 CLCN6 CES5A FNIP1 PTCH2 USP1 PDE10A CHM CALHM5 GSKIP TTC17 CBLL1 GTF2H1 TET1 TRA2B TWSG1 PLET1 INTS8 FIMP1 B3GNT1
NEO1 Q86TS6 DNASE2 SPSB1 DMXL1 NXPE2 MTMR4 TPSAB1 PLTP ESD MCHR1 KRT19 CD300LG RPTN AIDA FGF10 MASP1 REXO1 ZNF682 COQ3 SNAP91 EGFR ALLC LGALS9C KCND2
GABPA B4GALT4 GAL3ST4 CNGA2 MSH4 MEST SMCR8 ARHGAP31 SATB2 MINAR2 MCAM LRGUK DISP2 ACTR3B HNRNPA0 LYPD6B PPP1R13B ICOSLG U2AF2 USP40 AQP7 OR51E1 HNF1B LRP12 CAMP
EIF2B1 ZBTB35 RAB17 GOT2 USP36 STK11 PCNT CLEC4E H2AC25 ANKRD26 FAIM2 FOXJ2 PSMB5 NFATC4 PDLIM5 CABP5 H2BC26 TRIM23 SERPINI1 GEN1 STRA13 SMC5 ELSPBP1 TTLL13 HACD2
IL1A LPGAT1 ADCY9 IGSF9 TTF2 INHBA PROCA1 DCXR ADCK2 IL9R WDR26 SOX17 PUS3 DHAS1 TTC16 SERAC1 SREK1 P2RY14 CASP2 GRAMD4 GCKR PLPPR4 ANKRD45 PSMD7 CNTRL
THEMIS2 PTCHD1 P2RY11 ETFB RASGRP4 SFMBT2 GFRAL ADGRF4 ZKSCAN1 ZNF607 NLRP1 SYT2 PLIN3 TRIM44 LTF DPP9 GPHN LINC02868 HDDC3 PPIE POPDC1 KIF2C VWA3A FSD2 PRDX4
GABARAPL3 GRB10 IL11RA CGAS GSTM4 UBE2H KANK4 PLEKHG1 C12orf71 SLC8A1 CDC42SE1 KRTAP20-3 RPL7 ORC1 KIF3A C3orf62 TFAP2C FAU DHX35 NID1 SLC51B CAPZB METTL4 PUS7 EDEM2
ANGPT1 EEF1AKMT2 ZSCAN20 WSB1 NGEF RPS6 GTPBP1 MSMP RPL28 MEF2A SCIN KATNB1 CPQ ERRFI1 ST8SIA6 XPNPEP3 DLX5 LIPC PSMC6 DCUN1D4 ERI2 FUT3 CPNE2 DHX34 RAPSN
CSNK2A1 FAM174A PTTG1IP TTC7B ATP5MJ DIS3L FASTKD3 PNMA1 KRTAP15-1 ABHD6 ZNF84 ALPK2 PRRT3 SERPINB13 USP8 ZBTB1 QTRT1 PES1 SLC22A25 CDC7 POU6F2 SLC28A3 LINC01548 PCSK5 SP9
